# Terpenoid backbone biosynthesis

Organism: Danio rerio
Source: FishEnrichr library KEGG 2019
Set type: genes taking part in a curated pathway

Genes (22):
acat1 acat2 dhdds fdps fnta fntb ggps1 hmgcra hmgcrb hmgcs1 icmt idi1 mvda mvk nus1 pcyox1 pdss1 pdss2 pmvk rce1a rce1b zmpste24
